Pathway: Salvage pyrimidine deoxyribonucleotides
Species: Homo sapiens
Database: PANTHER Pathway, Enrichment Map gene sets
Identifier: P02774

Genes (3):
ADAT2 CDA TK1
